# PMC3037747__F4

Organism: Homo sapiens
Source: Harmonizome dataset PFOCR Pathway Figure Associations 2023
Set type: pathway

BCR, NFKB, and PI3K/AKT/mTOR deregulation in MCL (Pathway Figure Optical Character Recognition, )

Genes (9):
- BCR (BCR activator of RhoGEF and GTPase)
- BLNK (B cell linker)
- FAF1 (Fas associated factor 1)
- MTOR (mechanistic target of rapamycin kinase)
- PTEN (phosphatase and tensin homolog)
- RELA (RELA proto-oncogene, NF-kB subunit)
- RELB (RELB proto-oncogene, NF-kB subunit)
- TSC2 (TSC complex subunit 2)
- XIAP (X-linked inhibitor of apoptosis)

Study: PMC3037747
Link: https://pfocr.wikipathways.org/figures/PMC3037747__F4.html
